# ZNF706 (zinc finger protein 706)

Organism: Homo sapiens
Source: ChEA3 tissue library, colon
Content: genes co-expressed with the factor in samples of this tissue

Co-expressed genes (300):
COMMD7, AUP1, BLOC1S4, RP11-77K12.1, MARCHF3, F8A3, AC104532.2, PIN1, CHMP6, PCTP, PRSS3, CAAP1, BOLA3, CDK2AP2, NDUFA7, DTNBP1, COPE, RP11-20I23.3, NOL7, RNF5, GALT, TRIP4, C1orf210, NELFE, SLC29A3,
GNG5, SQOR, CCL15-CCL14, CCDC159, PIP4K2C, SH3BGRL3, REEP4, C19orf53, MRPL43, DAD1, PEX16, ABCC11, POLR2I, ABHD14B, LRRC24, ZNF606, PRR15L, LAMTOR1, RP11-80H5.5, OXNAD1, GSS, ZNRF2, ATAT1, EMC4, SLC35A4,
PLPP6, FKBP2, OTUB1, COG1, DCAF6, SUCLG1, C14orf119, RBX1, BORCS8-MEF2B, PEX14, ZNF691, NDUFA12, PSMD10, DNAJC15, PIK3R2, NDUFB6, RP11-196G11.1, AC011513.3, PPDPF, ABHD8, MIF4GD, DHRS4, SPA17, CYTH1, BBS1,
DR1, YIPF2, PLPBP, GOLGA7, ZNF226, MAP1LC3A, STX5, ZNF576, TMED5, KGD4, BRK1, BIN3, FOLR2, LXN, TMEM134, COPS5, UBE2L5, FSAF1, PARP3, RP11-561C5.4, RNF146, RP11-371E8.4, CDPF1, CXCL14, NAA38,
WASH3P, SIRT7, CISD1, PPP1R7, TMEM230, NDUFC2-KCTD14, FARS2, ATOH1, ATP6AP1, MRPL34, OST4, ATP5MJ, BFAR, TMSB4XP4, DCAKD, KXD1, BTD, IQSEC2, PEX11B, MFSD8, AIFM2, MCEE, GARIN5A, RAB2A, EIF2B1,
HAUS7, ETFRF1, ATP6V0D1, RETREG3, IFI35, CTC-487M23.8, NDUFB4, CDK9, PFN1, SNAPC2, TAPBP, NPHP3-ACAD11, SGSM3, OGDH, ATP23, CARD19, OSGIN1, TPP1, COA4, JOSD2, ADGRF3, ABHD13, TCN2, C9orf152, RABGGTA,
STAM2, LYPLA2, ATF1, AC241585.1, SPATA2L, SNURF, MAT2B, ANKMY1, B3GNT8, UFM1, TMEM143, TCHP, MANSC1, TMEM69, LGALS3, NDUFA3, CARINH, CENPM, DDX49, RPP25L, CH507-9B2.1, ATP5PF, PIGF, SNU13, TBC1D10A,
MKRN2OS, STARD5, TRABD, TMEM98, FLYWCH2, RP4-613B23.5, CYP39A1, SYNJ2BP-COX16, RP11-244H3.4, STK16, TENT2, RP11-404P21.8, OLFML3, RPH3AL, PRXL2B, TECR, SOX30, SLC75A1, MPV17, PDSS2, SMAP1, YIPF5, FKBP1B, MRFAP1L1, TMBIM4,
TBC1D31, ISCA1, RP11-977G19.10, ANG, MTG1, ZNF767P, TXNDC17, NUDT16L2P, ALDH2, NDUFB10, ST6GALNAC4, WDR83OS, RBIS, CAMTA1, MRPL12, ECD, DPY19L2P3, RP11-849H4.2, METAP1, EXOSC3, ZFPL1, TMEM171, TSLIG1, GTF3C5, RP11-26J3.4,
MAGEH1, ZNF232, MIEN1, DMAC1, RP5-874C20.8, SMIM15, DDX20, COX6B1, EAF2, TSTD1, GLOD5, RBKS, DHRS4L2, RP11-255H23.2, TTLL4, TPST2, SIDT1, PEDS1, CCR10, PHF11, UBE2E2, RANBP3, GTF2E1, ZNF687, BOLA2,
PKN2, RNASE1, PDLIM1, PTPDC1, CEACAM1, BRME1, POLD4, AK8, SRPRB, GPR35, RAB7A, C20orf96, TMEM176A, TMEM187, PLPP5, C1orf52, B3GNT6, ZFP64, RP11-302M6.4, CIAPIN1, ZCCHC10, COA3, CST3, IFIH1, SNX8,
CUX1, KCTD14, DHX16, PDCL3, DNAJC17, SLC51B, IGFLR1, ABHD11, CARD16, TREX1, PIN4, MS4A4A, POMK, HCFC1R1, ZBTB45, SPSB3, C10orf95, BABAM1, IL10RB, STX8, DPAGT1, RAB11B, TMEM183A, C19orf67, C8orf82
